endonucleolytic cleavage to generate mature 5'-end of SSU-rRNA from (SSU-rRNA, 5.8S rRNA, LSU-rRNA)
Dictyostelium discoideum, Gene Ontology annotations

Endonucleolytic cleavage between the 5'-External Transcribed Spacer (5'-ETS) and the 5' end of the SSU-rRNA of a tricistronic rRNA transcript that contains the Small Subunit (SSU) rRNA, the 5.8S rRNA, and the Large Subunit (LSU) rRNA in that order from 5' to 3' along the primary transcript, to produce the mature end of the SSU-rRNA.

Identifier: GO:0000472
Parent terms: is a endonucleolytic cleavage of tricistronic rRNA transcript (SSU-rRNA, 5.8S rRNA, LSU-rRNA); is a rRNA 5'-end processing; part of maturation of SSU-rRNA from tricistronic rRNA transcript (SSU-rRNA, 5.8S rRNA, LSU-rRNA)
Aspect: biological process
Evidence codes: IBA biological aspect of ancestor

Genes annotated directly: involved in, IBA (5):
DDB_G0275403, DDB_G0276255, esf2, fcf1, utp13
